# Non small cell lung cancer

Organism: Homo sapiens
Source: Harmonizome dataset WikiPathways Pathways 2024
Set type: pathway
Association: protein-pathway associations from curated pathways
Measurement: association by literature curation

Genes (72):
CDK6, CRABP2, SOS2, STAT3, STAT5A, CDKN1A, ALK, PRKCG, DDB2, AKT1, E2F3, PIK3CB, RAF1, TGFA, PRKCB, RASSF5, TP53, PIK3CA, E2F2, CCND1, BRAF, RXRB, PIK3R3, CASP9, CASP8,
PRKCA, KRAS, EGFR, AKT3, CRABP1, PIK3R2, HRAS, RASSF1, CYCS, GADD45G, MAPK3, ARAF, BAD, GADD45B, AKT2, JAK3, ERBB2, FOXO3, BID, PLCG1, POLK, GRB2, PIK3R1, BAK1, NRAS,
RXRG, MAPK1, MAP2K2, CDK4, RARB, PDK1, CDKN2A, MAP2K1, PIK3CD, SOS1, STAT5B, GADD45A, CASP3, FHIT, PLCG2, EML4, RXRA, BAX, EGF, E2F1, RB1, STK4

Link: https://www.wikipathways.org/pathways/WP4255.html
